Organism: Homo sapiens
Source: Harmonizome dataset TargetScan Predicted Nonconserved microRNA Targets
Set type: microRNA
Association: target gene-microRNA associations predicted using nonconserved miRNA seed sequences
Measurement: association by computational motif search

Genes (238):
ZNF81, TSPAN7, RWDD3, PABPC1L2B, ZSCAN32, DUSP16, ZNF780A, NIP7, CHAMP1, NDUFAF1, MAIP1, APC, WSB1, BLTP2, CSF3R, TRIM23, MAGT1, TAS2R20, SLC25A17, ZNF140, C1QL3, LRRC18, TBCCD1, TRAPPC3L, ATP8A1,
UBXN2B, NOD2, NLRP8, CD33, DSN1, RGS13, B4GALT6, FAM120AOS, RARRES1, SEH1L, WDR43, OR4C11, TVP23C-CDRT4, ZNF283, PAX4, VCAM1, WDHD1, CDRT4, FBXO47, PDE11A, ZNF26, ABHD10, N4BP2L2, CYTIP, CPED1,
ECT2, REEP1, FUNDC2, ZNF12, GINS1, MSL2, SLC44A5, EDN3, FOXJ2, DIP2A, MYO5B, ZNF568, PDLIM5, PRR11, MROH9, ASB11, STK17B, ZNF512, DSCAML1, PMS1, DDX55, DHX33, RBM41, DDX46, ZNRF2,
PMP2, EXPH5, RAB5A, TIFA, FRG2, MYO6, PLEKHB1, C2CD4A, NUDT12, HM13, VEPH1, CEBPG, CTPS1, MYH10, ST6GALNAC5, SENP6, TEKT4P2, SLC6A19, TIPARP, LAX1, RRM2, C5orf22, PCDH18, AGTR2, PCDHB3,
HSPA6, PIK3AP1, ALDH1A3, MTRF1L, CD276, GK2, TSPAN2, MIOS, IFI44L, BIN2, ZNF644, SNAI2, ZNF641, PCP4, ALAD, FKBP1A, CACNA1G, PRR20D, ACACB, PRR20C, BIVM, VPS4B, PRR20E, ADAMTS19, PRR20B,
AOX1, PRR20A, CYP1B1, ZNF91, DNAI3, ATP6V0A2, SPARC, ZFAND1, ERAP1, DYNC2I1, TRMT11, GTF2F2, OST4, FRG2C, KDSR, RNF103-CHMP3, IFT70B, LOC100506422, NETO1, AIMP1, BLOC1S2, PSMC2, ADGRE2, SNAP25, CHMP3,
FOXD4, AK9, KPNA4, MYH14, RET, PARP14, ADH4, MPHOSPH9, ADH5, CA3, SLC39A9, C7orf57, TMF1, FOXD4L1, HNRNPA2B1, IFNA8, DSC2, DLGAP2, RSRC2, GLO1, SMLR1, FCGR1A, DDX52, SLC16A14, PRDM2,
OLIG2, SFXN3, SUCLG2, ZNF235, CBR4, PCDHB9, FGF7, ZC3H11A, ABCC4, DSG2, DCLRE1C, PABPC1L2A, AHI1, RMND5A, SETX, PAX6, GARRE1, OCA2, FRRS1, GPD1L, UPK1B, MPV17L, RAB10, TRERF1, SEPTIN8,
NOS3, PCBD2, GPD2, ANGEL2, GREM1, FOXD4L6, PRR27, FOXD4L3, COQ10B, TMEM212, CHML, IKZF3, ROM1, ADARB1, ACVR1C, RGS11, KIAA1549, MOB1A, ELAPOR1, KAT2B, PPP1R2, GRAMD2A, ELK3, CDYL, EGF,
TMPO, GASK1A, LEPR, SHC4, PCDHB6, THAP6, BLOC1S4, OR7D2, PLIN1, EPHA7, TUSC3, RASA1, NUCKS1

Set: hsa-miR-4796-5p
Link: http://www.targetscan.org/cgi-bin/targetscan/vert_70/targetscan.cgi?mirg=hsa-miR-4796-5p
